Colonic Polyps
Mus musculus, Rat Genome Database disease ontology annotations

Discrete tissue masses that protrude into the lumen of the COLON. These POLYPS are connected to the wall of the colon either by a stalk, pedunculus, or by a broad base.

Identifier: DOID:9004271
Synonyms: Colonic Polyp; COLON POLYPS
Parent terms: is a Intestinal Polyps
Evidence codes: IEP expression pattern; IMP mutant phenotype; ISO sequence orthology

Genes annotated directly (12):
- Alox5 (arachidonate 5-lipoxygenase): ISO from CTD PMID:18927292
- Apc (APC, WNT signaling pathway regulator): ISO PMID:17360473; ISO from CTD PMID:23852423
- Cyp24a1 (cytochrome P450, family 24, subfamily a, polypeptide 1): susceptibility, ISO PMID:28811712
- Ghr (growth hormone receptor): ISO PMID:19864451
- Hdac2 (histone deacetylase 2): IEP PMID:19010907 | treatment, ISO PMID:24218540
- Ilk (integrin linked kinase): ISO from CTD PMID:11593435
- Mir155 (microRNA 155): IMP PMID:26744471
- Myd88 (myeloid differentiation primary response gene 88): IMP PMID:20624890
- Pms1 (PMS1 homolog 1, mismatch repair system component): ISO from ClinVar PMID:25637381
- Pms2 (PMS1 homolog2, mismatch repair system component): ISO from ClinVar PMID:19479271
- Sema4a (sema domain, immunoglobulin domain (Ig), transmembrane domain (TM) and short cytoplasmic domain, (semaphorin) 4A): ISO from ClinVar PMID:25637381
- Trpm7 (transient receptor potential cation channel, subfamily M, member 7): ISO from CTD PMID:17823441
